Regulator: CRABP2 (cellular retinoic acid binding protein 2)
Organism: Homo sapiens
Source: RegNetwork

Targets (3):
CCND3, CRABP2, RARA
